Organism: Homo sapiens
Source: miEAA, NPInter mature

microRNAs (8):
hsa-miR-211-5p, hsa-miR-204-5p, hsa-miR-32-3p, hsa-miR-25-3p, hsa-miR-367-3p, hsa-miR-363-3p, hsa-miR-92a-1-5p, hsa-miR-92b-3p

microRNA set: TMEM255A
